# MP_ABNORMAL_GLIAL_CELL_MORPHOLOGY

Organism: Mus musculus
Source: MSigDB 2026.2.Mm, Mammalian Phenotype Ontology

any structural anomaly of non-neuronal cells of the nervous system that form the myelin insulation of nervous pathways, guide neuronal migration during development, and exchange metabolites with neurons

Members (360):
1600014C10Rik, 2310039L15Rik, 2310061I04Rik, 9630013A20Rik, Abcd1, Abcd2, Abhd12, Acbd5, Acp2, Adam22, Adamts4, Adar, Adgrg1, Adgrg6, Adrb2, Aff1, Afg3l2, Aga, Aipl1, Akr1c14, Aldh4a1, Aldh5a1, Alg13, Als2, Ankfy1,
Anxa11, Ap5z1, App, Arsa, Arsg, Asah1, Aspa, Aspm, Ass1, Atoh7, Atp13a2, Atp1a3, Atp2b1, Atp7b, Atr, Atrn, Atxn3, Atxn7, B4gat1, Bad, Basp1, Bcl2l11, Bid, Bloc1s2, Bmi1,
Braf, Cables1, Cacna1g, Cacna2d2, Cadm1, Canx, Cav1, Cbs, Ccdc39, Ccdc85c, Cd200, Cd40lg, Cd81, Cdkn1b, Cers1, Cers6, Chat, Chd7, Chst14, Chsy1, Clcn3, Clcn7, Cldn19, Cln3, Cln6,
Cln8, Clp1, Cnp, Cntf, Cntn1, Cntnap2, Col4a1, Coq9, Cp, Crb1, Crppa, Csf1, Csf1r, Ctsd, Ctsf, Cx3cr1, Dhtkd1, Dmd, Dnai1, Dnajc5, Dner, Drd2, Dst, Dync1h1, Ebi3,
Echs1, Eef1a2, Egr2, Eif2b4, Eif2b5, Eml1, Enpp6, Epg5, Erbb2, Erbb3, Ercc2, Ercc6, Ercc8, Ermn, Esr2, Fa2h, Fam161a, Fam76b, Fig4, Fkrp, Folh1, Foxc1, Foxg1, Foxj1, Foxp2,
Fshr, Fuca1, Galc, Gatad2b, Gba1, Gfap, Gjb1, Gjc2, Glb1, Gli3, Gls, Gnat2, Gnptab, Gns, Gpr101, Gpr17, Gpr34, Grn, Gt(ROSA)26Sor, Hacl1, Hax1, Hepacam, Hes5, Hfe, Hgs,
Hgsnat, Hivep2, Hoxb8, Hprt1, Hsd17b4, Hsf1, Hspg2, Htra2, Htt, Id4, Idua, Igf2bp1, Ighmbp2, Il18, Il1b, Il34, Il4, Il4ra, Il6, Il6st, Impg2, Inpp4a, Inpp5a, Ins2, Iqsec2,
Ireb2, Itgb8, Jam3, Kcna1, Kcna5, Kcnj10, Kcnk13, Kcnq3, Klk6, L1cam, L2hgdh, Lama1, Lama2, Lama4, Lamb2, Lamc1, Large1, Lbr, Ldlr, Lgi1, Lgi4, Lif, Lifr, Lpar1, Lpin1,
Lrp5, Lrrk2, Ltn1, Lyst, Mag, Man2b1, Map2k1, Map3k1, Mapk8ip3, Mapt, Marveld1, Matr3, Mbp, Mdga2, Mfsd8, Mgat5b, Mgrn1, Mir592, Mlc1, Mmp12, Mmp9, Mpz, Mrpl3, Mt3, Myo7a,
Ncam1, Ndrg2, Ndst1, Ndufs4, Neu1, Neurod1, Neurog2, Nfe2l2, Nfia, Nfib, Ngfr, Nhlrc1, Nkx2-2, Nos2, Notch3, Npas4, Npc1, Nr1h2, Nr2e1, Nrg1, Ntrk2, Nxnl1, Ogg1, Olig1, Opa1,
Pafah1b1, Parl, Pcdha9, Pdcd6ip, Pde6b, Pdgfb, Pdgfra, Pea15a, Pex10, Phf21b, Phox2b, Pi4k2a, Pitrm1, Plaa, Plp1, Plxna1, Plxnb2, Pmp22, Pomgnt1, Pomgnt2, Pou3f1, Pou3f2, Ppargc1a, Ppt1, Prelp,
Prkab1, Prkn, Prnp, Prph2, Prx, Psap, Pstpip2, Pten, Ptpn13, Ptpn6, Ptprc, Ptprz1, Pycr2, Qki, Rho, Rora, Rs1, Rsph9, Scarb2, Scyl1, Serpine2, Sh3pxd2b, Sh3tc2, Sim1, Slc19a3,
Slc20a2, Slc25a46, Slc33a1, Slc4a3, Slc6a8, Slc9a6, Smpd1, Smpd3, Snca, Snta1, Sod1, Sox10, Sp4, Sparcl1, Spef2, Spg11, Spi1, Spp1, Stam, Stmn1, Sumf1, Susd4, Syne2, Taco1, Tardbp,
Tbc1d7, Tenm4, Tert, Thap11, Tinf2, Tk2, Tlr2, Tmem161b, Tnfrsf1a, Tnfrsf1b, Tnfrsf21, Tor1a, Trappc9, Trib2, Trim47, Tspan2, Tubb4a, Tyrobp, Vac14, Vcp, Vegfa, Vim, Vps13a, Vps35, Vps54,
Wdfy3, Wdr45, Wwox, Zfp106, Zfp24, Zfp365, Zfp488, Zfp597, Zfyve26, Zranb1

Exact source: MP:0003634
